Transcription factor: PRDM4 (PR/SET domain 4)
Species: Homo sapiens
Database: ChEA3, ARCHS4 co-expression library
Content: the 300 genes whose expression follows the factor's most closely across public RNA-seq samples

Co-expressed genes (300):
TAFA3, RPL21P108, ISM1, ERICH2, GARIN3P1, RNF148, PRSS54, VN1R32P, SEPTIN7P9, BRD4, IGHD1-1, IGHD1-14, IGHD1-20, IGHD1-26, IGHD1-7, IGHD1OR15-1A, IGHD1OR15-1B, IGHD2-21, IGHD4-11, IGHD4-17, IGHD4-23, IGHD4-4, IGHD4OR15-4A, IGHD4OR15-4B, IGHD5-12,
IGHD5-18, IGHD5-24, IGHD5-5, IGHD5OR15-5A, IGHD5OR15-5B, IGHD6-13, IGHD6-19, IGHD6-25, IGHD6-6, IGHD7-27, IGHVIII-22-2, TRBD1, TRDD1, TRDD2, TRDD3, NMTRS-TGA3-1, TRIM60P10Y, ELOCP4, TSPY21P, IGHD3OR15-3A, IGHD3OR15-3B, KRTAP5-14P, ELOCP13, MTND3P3, YWHAEP2,
TSPY16P, IGHD2OR15-2A, IGHD2OR15-2B, ELOCP9, CDY8P, ZNF479, VWA3B, MTND3P20, NOP14, IGKV2D-36, CCDC110, ELOCP10, ELOCP34, KCNJ13, CRIPTOP1, PRPF8, USP9YP24, BRK1P2, SF1, VN1R25P, IGHVII-67-1, BLTP2, VN1R31P, ELOCP17, TDRD15,
CFAP263, FAM120A, RBMY2UP, TRIP12, UBE2V1P7, FAM168B, SMCR8, ZNF664, HUWE1, RAD23B, SP1, ANKRD52, GNB1, CDC42BPB, APH1A, SZRD1, ZDHHC5, LRRC59, UBE3C, POM121, AKT1, PRSS21, TCF20, SEC16A, PIP5K1A,
CLTC, FBRS, UBE2Z, LARP1, ATXN1L, SUPT6H, HDLBP, AFF4, ZFP91, KDM5C, RAB35, EIF4G1, SLC7A1, PRRC2A, CSDE1, HNRNPUL1, GTSF1L, GCN1, GSK3A, CNOT1, ABHD17AP7, ISY1-RAB43, NSD1, NOP9, ELOCP11,
ELOCP16, RNF169, U2AF2, ARHGAP35, UBQLN1, WAC, SMG7, IQGAP1, AP2B1, UPF1, TAOK2, TASOR2, TRRAP, UBE2Q1, PATL1, COXFA4, EP300, KDM2A, SRCAP, SEC61A1, NUP153, MEPCE, PLAGL2, GPR107, ATXN7L3,
NACC1, CERS2, PCNX3, IPO7, TGOLN2, NFE2L1, MED13, MYOF, HNRNPL, SRRM2, RALGPS2, CANX, DDX42, MGAT5, PRRC2B, PTPN11, ACIN1, USP32, ARCN1, ZNF598, ELF4, IGHV1OR16-2, TMEM131, GANAB, CPSF7,
UHMK1, WDR82, CCDC6, EEF2, BRD2, RPS21P8, OXSR1, GSK3B, TBC1D9, GBF1, ZC3H11A, ZNF217, OSBP, ATF4, RNF40, NDUFB10P1, MED13L, PPRC1, PPTC7, UNC119B, MAPKAP1, UBP1, TENT4A, NUFIP2, PDS5A,
MAPKAPK2, SMARCD2, USP7, GEMIN5, MYH9, ICE1, TRIO, UQCR11, HDGF, BCL9L, CHD4, WDR26, IGHVII-49-1, SMG5, FAM90A6P, GTF3C1, ARFGEF2, CAMSAP1, BPNT2, PRPF19, BTG4P1, NEURL4, PCBP2, ACVR1B, DHX9,
NDUFA3, RBM15B, OCRL, ZNF777, CHD8, AFMID, DHX38, TATDN2, HYOU1, BAZ1B, NIBAN2, DENND11, DLST, CHD3, IPO8, SF3A1, FKBP4, MTPN, UBR4, IRAK1, ITPR3, SPEN, IGLV3-31, DNAJC13, CRAMP1,
ATP11B, PAK2, AP1G1, RAPGEF1, BRPF3, AP3D1, PBX2, ATP13A3, KDM3B, ABL1, ATMIN, PPP1R9B, WNK1, LAMP1, MAZ, EIF4B, BAZ2A, COX5B, ADAR, UBTF, LTN1, ZNF609, TBC1D9B, TRIM25, PTPN23,
CMTR1, SENP3, KPNB1, CCDC85C, NOTCH2, KMT2D, GTF3C4, SRF, TLK2, SH3BP5L, PALLD, ZBTB40, UBA1, UBAP2L, CANT1, EIF4G2, FAM91A1, DNAJC5, ACCSL, NUP205, SLK, ANAPC11, ARF3, SF3B3, RBM22P2
